Relations of Homo sapiens PLEKHG2 in curated interaction databases, through Pathway Commons

PLEKHG2 interacts with ACTN3 (IntAct/BioGRID) [PMID 25416956, 29892012]; APP (BioGRID) [PMID 21244100, 21832049]; CCNA2 (BioGRID) [PMID 26186194, 33961781]; CDC42 (BioGRID/HPRD) [PMID 11839748, 31871319]; CDK1 (BioGRID) [PMID 33961781]; CDK2 (BioGRID) [PMID 33961781]; CKS1B (BioGRID) [PMID 33961781]; CKS2 (BioGRID) [PMID 33961781]; CUL3 (BioGRID) [PMID 35563538]; DCK (BioGRID) [PMID 33961781]; DYNLRB1 (BioGRID) [PMID 28718761]; DYNLT2B (BioGRID) [PMID 33961781]; FHL1 (BioGRID) [PMID 27765816, 28489964]; FHL2 (BioGRID) [PMID 33961781]; FLNC (BioGRID) [PMID 33961781]; GNAS (BioGRID) [PMID 28489964]; GNB1 (BioGRID) [PMID 18045877, 27765816]; GNG2 (BioGRID) [PMID 18045877]; LPP (BioGRID) [PMID 33961781]; MCRS1 (BioGRID) [PMID 33961781]; PIN1 (IntAct/BioGRID) [PMID 32296183]; RAC1 (BioGRID/HPRD) [PMID 11839748]; RHOA (BioGRID/HPRD) [PMID 11839748]; SKP2 (BioGRID) [PMID 33961781]; TSC22D1 (IntAct) [PMID 34681573].
PLEKHG2 interacts with VIRMA (BioGRID) [PMID 29507755]; XRN1 (BioGRID) [PMID 15231747]; YWHAG (IntAct/BioGRID) [PMID 36931259]; YWHAH (IntAct/BioGRID) [PMID 28514442, 33961781, 36931259].